GO term: 4-hydroxybutyrate dehydrogenase activity
Species: Escherichia coli K-12
Database: Gene Ontology annotations
Description: Catalysis of the reaction: 4-hydroxybutanoate + NAD+ = H+ + NADH + succinate semialdehyde.
Identifier: GO:0047577
Parent terms: is a oxidoreductase activity, acting on the CH-OH group of donors, NAD or NADP as acceptor
Aspect: molecular function
Evidence codes: IDA direct assay; IEA electronic annotation

Genes annotated directly (1):
- yihU (3-sulfolactaldehyde reductase): enables, IDA PMID:19372223; IEA
